# embryonic cranial skeleton morphogenesis

Organism: Danio rerio
Source: Gene Ontology annotations
Aspect: biological process
Evidence codes: IBA biological aspect of ancestor; IGI genetic interaction; IMP mutant phenotype

The process in which the anatomical structures of the cranial skeleton are generated and organized during the embryonic phase.

Genes annotated directly (44):
- pls3 (plastin 3 (T isoform)): acts upstream of or within, IMP PMID:24088043
- wnt5b (wingless-type MMTV integration site family, member 5b): acts upstream of or within, IMP PMID:9007236
- rbck1 (RanBP-type and C3HC4-type zinc finger containing 1): acts upstream of or within, IMP PMID:20956555
- fam50a (family with sequence similarity 50 member A): acts upstream of or within, IMP PMID:32703943
- esr1 (estrogen receptor 1): acts upstream of or within, IMP PMID:39159765
- esr2b (estrogen receptor 2b): acts upstream of or within, IMP PMID:39159765
- smchd1 (structural maintenance of chromosomes flexible hinge domain containing 1): acts upstream of or within, IMP PMID:28067909
- pitx2 (paired-like homeodomain 2): acts upstream of or within, IMP PMID:22303467
- kdm2bb (lysine demethylase 2B b): acts upstream of or within, IGI with ZFIN:ZDB-MRPHLNO-131211-1, ZFIN:ZDB-MRPHLNO-131211-4 PMID:23920116
- kmt2d (lysine methyltransferase 2D): acts upstream of or within, IMP PMID:30018450
- leo1 (LEO1 component of Paf1/RNA polymerase II complex): acts upstream of or within, IMP PMID:20178782
- alx1 (ALX homeobox 1): acts upstream of or within, IMP PMID:23059813; IMP PMID:32914578
- rnf2 (ring finger protein 2): acts upstream of or within, IMP PMID:24040141
- prdm5 (PR domain containing 5): acts upstream of or within, IMP PMID:23109401
- pdgfra (platelet-derived growth factor receptor, alpha polypeptide): acts upstream of or within, IMP PMID:23861062 | involved in, IBA
- kdm6a (lysine demethylase 6A): acts upstream of or within, IMP PMID:30018450
- gper1 (G protein-coupled estrogen receptor 1): acts upstream of or within, IMP PMID:39159765
- rap1ab (RAP1A, member of RAS oncogene family b): acts upstream of or within, IGI with ZFIN:ZDB-CRISPR-151208-1, ZFIN:ZDB-CRISPR-151208-2 PMID:30018450
- gnptab (N-acetylglucosamine-1-phosphate transferase subunits alpha and beta): acts upstream of or within, IMP PMID:19834066
- cyp26b1 (cytochrome P450 family 26 subfamily B member 1): acts upstream of or within, IMP PMID:18927157
- vdrb (vitamin D receptor b): acts upstream of or within, IMP PMID:31234506
- tshz2 (teashirt zinc finger homeobox 2): acts upstream of or within, IMP PMID:23559552
- macc1 (MET transcriptional regulator MACC1): acts upstream of or within, IMP PMID:23559552
- adarb1a (adenosine deaminase RNA specific B1a): acts upstream of or within, IMP PMID:24818983
- rap1b (RAP1B, member of RAS oncogene family): acts upstream of or within, IGI with ZFIN:ZDB-CRISPR-151208-1, ZFIN:ZDB-CRISPR-151208-2 PMID:30018450
- erbb3b (erb-b2 receptor tyrosine kinase 3b): acts upstream of or within, IMP PMID:38009810
- tfap2a (transcription factor AP-2 alpha): acts upstream of or within, IMP PMID:19685247
- ep300b (EP300 lysine acetyltransferase b): acts upstream of or within, IGI with ZFIN:ZDB-MRPHLNO-180709-2, ZFIN:ZDB-MRPHLNO-180709-4 PMID:29409755
- rpl13 (ribosomal protein L13): acts upstream of or within, IMP PMID:32916022
- pkdccb (protein kinase domain containing, cytoplasmic b): acts upstream of or within, IMP PMID:23559552
- sharpin (SHANK-associated RH domain interacting protein): acts upstream of or within, IMP PMID:20956555
- gria2a (glutamate ionotropic receptor AMPA type subunit 2a): acts upstream of or within, IMP PMID:24818983
- ocrl (OCRL inositol polyphosphate-5-phosphatase): acts upstream of or within, IMP PMID:22228094
- fam20b (FAM20B glycosaminoglycan xylosylkinase): acts upstream of or within, IMP PMID:21901110
- shrprbck1r (sharpin and rbck1 related): acts upstream of or within, IMP PMID:20956555
- mab21l2 (mab-21-like 2): acts upstream of or within, IMP PMID:25719200
- mia3 (MIA SH3 domain ER export factor 3): acts upstream of or within, IGI with ZFIN:ZDB-GENO-220512-12 PMID:33439675; IMP PMID:33439675
- bicra (BRD4 interacting chromatin remodeling complex associated protein): acts upstream of or within, IMP PMID:33232675
- disp1 (dispatched RND transporter family member 1): acts upstream of or within, IMP PMID:19948063
- chd7 (chromodomain helicase DNA binding protein 7): acts upstream of or within, IGI with ZFIN:ZDB-MRPHLNO-131211-1, ZFIN:ZDB-MRPHLNO-131211-4 PMID:23920116; IMP PMID:23920116
- kras (KRas proto-oncogene, GTPase): acts upstream of or within, IMP PMID:22302539
- hacl2 (2-hydroxyacyl-CoA lyase 2): acts upstream of or within, IMP PMID:25533962
- hdac4 (histone deacetylase 4): acts upstream of or within, IMP PMID:22676467
- mia2 (MIA SH3 domain ER export factor 2): acts upstream of or within, IGI with ZFIN:ZDB-GENO-220512-12 PMID:33439675

Further genes annotated to more specific terms (82):
tln1, polr1a, pak1, alcama, wars1, hcfc1b, spns2, sphk2, fgf3, meis2a, caspa, s1pr2, smo, gfpt1, hand2, irf6, nkx2-5, sec23a, phf8, ece1, edaradd, egr1, nipblb, grhl3, mmachc,
nipbla, nog3, nbas, hmgcs1, plcb3, chd5, sec23b, rbm24b, wnt4, dlx4b, dlx2a, pard3aa, ponzr1, med12, pkn2a, dlx5a, runx3, shha, dlx3b, cnbpa, tbx1, hmgcrb, meis1b, eif3ea, pygo2,
pdgfrb, ndnf, dcaf7, nr1h3, dlx1a, rad21a, fgf8a, htt, sec24d, gata3, fn1a, fsta, fras1, kat6a, wls, dlx2b, nkx3-2, rbm24a, polr1d, lrp5, msx1b, smoc2, scfd1, crispld2, pard3ab,
med14, ednrab, bcl9, itga8, foxe1, shhb, alx3

Identifier: GO:0048701
Synonyms: embryonic cranium morphogenesis
Parent terms: is a embryonic skeletal system morphogenesis; part of cranial skeletal system development
Child terms with annotated genes: embryonic neurocranium morphogenesis (22); embryonic viscerocranium morphogenesis (73)
